# Pro-inflammatory macrophage, Molar

Organism: Mus musculus
Source: CellMarker 2.0
Tissue: Molar
Condition: normal

Marker genes (3):
- Il1b (interleukin 1 beta): experiment (PMID 35185928)
- Il6 (interleukin 6): experiment (PMID 35185928)
- Nos2 (nitric oxide synthase 2, inducible): experiment (PMID 35185928)

Papers: CCR2 + Macrophages Promote Orthodontic Tooth Movement and Alveolar Bone Remodeling. Frontiers in immunology 2022 (PMID 35185928)
